Organism: Homo sapiens
Source: Gene Ontology annotations
Aspect: molecular function
Evidence codes: NAS non-traceable author statement

Genes annotated directly (1):
- FKBP1A (FKBP prolyl isomerase 1A): enables, NAS PMID:17962721

Further genes annotated to more specific terms (11):
- FKBP6 (FKBP prolyl isomerase family member 6 (inactive))
- ALB (albumin)
- FKBP1B (FKBP prolyl isomerase 1B)
- FKBP10 (FKBP prolyl isomerase 10)
- FKBP5 (FKBP prolyl isomerase 5)
- FKBP2 (FKBP prolyl isomerase 2)
- FKBP4 (FKBP prolyl isomerase 4)
- FKBP3 (FKBP prolyl isomerase 3)
- NFATC1 (nuclear factor of activated T cells 1)
- LCN2 (lipocalin 2)
- FKBP7 (FKBP prolyl isomerase 7)

GO term: macrolide binding
Binding to a macrolide, any of a large group of structurally related antibiotics produced by Streptomyces species.
Identifier: GO:0005527
Parent terms: is a binding
Child terms with annotated genes: FK506 binding (10); enterobactin binding (2)
